# THAP7 (THAP domain containing 7)

Organism: Homo sapiens
Source: ChEA3 tissue library, urinary
Content: genes co-expressed with the factor in samples of this tissue

Co-expressed genes (300):
YDJC, OXLD1, MRPS34, CLPP, DGCR6L, MIF, PREB, MLST8, LAGE3, TMUB1, NAXE, MCAT, POP7, UBL7, RPUSD1, MRPL38, SLC25A11, MRPL2, RPP25L, RPS19BP1, TIMM17B, JMJD4, POLR3H, RNASEH2C, MRM3,
MRPL28, PYCR3, HSD17B10, CDK5, FARSA, MRPL37, NDUFB10, MTFP1, MRPL23, NDUFB11, MRPL12, PEF1, PRELID1, ADISSP, EXOSC4, AURKAIP1, TUFM, APRT, LSM4, NDUFA11, NAA10, PDXP, FKBPL, PUSL1, B9D1,
NHP2, BOLA2B, HDHD5, CDPF1, NABP2, NTMT1, DDX28, SLC39A3, PGP, DDX49, WDR18, TMEM161A, STOML2, TIMM13, MRPS18A, ERI3, MRPS26, POLR2I, TRAP1, CFAP119, SNAP47, NDUFS8, SURF2, ZNF768, UBL4A,
GADD45GIP1, GCAT, SGTA, MRPS24, NFKBIL1, METTL26, POLR2E, PES1, CD320, AC007325.4, MPV17L2, EMC6, MDH2, ESS2, SDHAF1, KLHDC3, HTRA2, SNRNP25, HAUS7, THAP11, ATAD3A, MCRS1, NT5C3B, PPCDC, UFSP1,
DYNC2I2, SSNA1, COMTD1, GPS1, NTHL1, DCTPP1, RPL35, HDDC3, TRMT61A, POLR2F, MRPL4, SCO2, BCKDK, NOC4L, TRMT2A, UCK1, SNRPB, EIF3G, CD2BP2, CCDC124, NPM3, MRPL58, UBE2M, MRPS12, PPAN,
IFRD2, SFXN4, TUBGCP2, ZNF511, DRG1, MZT2B, NENF, IDH3B, DDT, CCDC22, STRA13, CMC4, NOSIP, PAM16, POLD2, ELP5, ABT1, RUVBL2, MRPS7, SLC33A2, TEDC2, B4GAT1, BOP1, POMGNT2, PHB1,
CYC1, NDUFB7, RPS2, MRPL11, ELOF1, CDC34, RPS15, UBE2S, RPL8, PSMC3, NME1, NAA38, NME3, SAC3D1, TMEM11, RNF40, MON1A, MIF4GD, R3HCC1, ZNHIT2, CDC45, CHLSN, RAC3, VPS25, SENP3,
RNASEH2A, NDUFAF8, SNRPC, HAX1, TIGD3, PSMB3, TACO1, ARMC6, NKX2-5, C19orf81, FBXW9, PPP4C, SIVA1, NT5C, RNF113A, PTGES2, FNDC10, JTB, TUBG1, GRK6, ALKBH5, POLR2J, ROMO1, TMEM52, RNF187,
MRPL54, MMAB, PFDN6, ELOB, WDR46, SLC25A1, TAB1, TIMM44, SNRPA, RPP25, CCDC51, PSMG3, GALK1, RPL36, XTBD1, MRPL43, PITX3, DEAF1, PRDX2, NELFE, RPL27, NDUFB8, RPA2, TSFM, AIMP2,
LAMTOR4, CDX2, UQCC2, PDF, PIH1D1, NDUFS6, ZNRD2, PMPCA, DDX54, HIRIP3, CCDC167, TSR3, NOC2L, PRMT5, PAXX, EXOSC5, CDC25A, YIF1A, MRPL21, DPM2, FZD9, ALYREF, VAX2, SNRPD3, OAZ1,
BCS1L, FLYWCH2, ATP5MC1, RBM42, PIN1, ARL2, EIF3I, COPRS, COPS3, TMEM115, RANBP1, PUF60, TOMM40, MEPCE, RPS10, TOMM22, TMEM160, LRWD1, CTU2, NRGN, DHX16, ECSIT, MZT2A, NDUFA7, C19orf73,
AP2S1, MRM1, PAGR1, LMAN2, B3GAT3, TMEM250, HSPBP1, IPO4, MAP2K2, TMEM106C, TIMM22, CCT7, MEA1, BYSL, C19orf53, BRMS1, NME2, UROS, TMEM121, ASF1B, MAD2L2, KATNB1, MRPL16, ADAT3, RP11-259G18.1
